immature posterior macula
Danio rerio, ZFIN single-gene phenotypes, by affected structure or process

Is an otic sensory epithelium that will develop into the mature posterior macula.

Identifier: ZFA:0001097
Synonyms: immature posterior maculae
Parent terms: is a anatomical entity; is a otic sensory epithelium; part of immature macula
Aspect: zebrafish anatomy

Genes whose perturbation gives this phenotype (2):
- kars1 (lysyl-tRNA synthetase 1): (flattened) kars1<omf1/omf1> (NHGRI-1) ZDB-PUB-210629-14
- sparc (secreted protein, acidic, cysteine-rich (osteonectin)): (aplastic) AB + MO3-sparc ZDB-PUB-080429-7
